Organism: Homo sapiens
Source: ChEA3 tissue library, cervix
Content: genes co-expressed with the factor in samples of this tissue

Co-expressed genes (300):
FAM229A, PRRT1, CTSZ, SYPL2, HOXB5, ASIC3, HOXC4, CA11, CDK18, CPT1B, NLGN2, LGALS3BP, CCER2, BSG, ZMYM3, CRELD1, FKBP10, PARP3, YJEFN3, GCGR, DRC4, P4HB, SLC25A28, ATP6AP1, MSTO2P,
POMGNT1, CD70, UNC5CL, TMEM94, TNNI3, PPT2-EGFL8, RASSF1, MBOAT7, RSAD1, LPCAT3, FBXO41, ATP2A1, IGSF8, FAM167B, NPRL2, RP5-875O13.7, NXPH4, CLSTN3, TSEN54, CRYBB3, UCN, AC090945.1, GTF2H4, ULK3, NPY4R,
TLE6, SLC5A6, SLC39A7, CHAD, FAM234A, SMIM45, POFUT2, MATCAP1, METAP1D, OAF, IQSEC2, AKAP17A, NPY4R2, ANKRD13B, ALG3, ACO2, SH3GL1P3, SLC29A1, GDI1, RP4-740C4.5, L1CAM, UBE2O, NR1H3, LPAR2, USP35,
LDB1, NPTX1, SLC4A9, FAAH, PAQR6, IRF3, ECEL1, TMEM147, CCDC137, KDELR1, SIGMAR1, MOGS, ENTPD2, HOXD10, CKMT1B, INO80E, FAM131C, PIGS, CBX2, CLK2, IP6K2, MMP15, DPAGT1, MAPRE3, ATG4B,
FAM220CP, SLC3A2, PPIB, FBLN2, TMEM63B, CXXC1, ANO8, GPR108, ZNF692, DNAAF3, ATN1, ATAT1, DISP1, VKORC1, GLI1, DNMT3B, CKMT1A, ADAMTSL5, HYAL1, MDC1, ADAM15, HOXD11, POMGNT2, VN1R51P, RTN2,
MLF2, SLC43A3, REPIN1, MAPK11, HOXC6, RGL3, EPOR, RP13-104F24.3, APLP1, DCST2, SYT7, UNC119, PSEN2, ACTL8, PI4KAP1, CLDND2, DLX1, ROGDI, HCN3, ZDHHC3, HYAL2, HHIPL2, TMEM37, AUP1, QRICH1,
RNPS1, GRINA, RP11-261C10.7, MEF2B, LYG1, PLPPR2, RBP5, LENG8, CTSA, TLE2, SOX12, RXRB, AC023491.2, RP11-430K21.2, CHKB-CPT1B, P3H2, PDXP, SLC7A5, OGFR, TRIM3, S1PR5, PPOX, TMEM120A, ENTREP3, SEMA6C,
HOXC11, PPFIA3, ANKRD23, STRCP1, LPCAT4, DGKD, VAMP1, CRELD2, LAMA1, ADORA1, SNRNP70, PLOD1, SCAP, C6orf136, TAFAZZIN, CDH24, AGAP14P, TAS2R5, ISM1, LTBR, HMGXB3, TMEM214, ZIC2, HOXD4, PON2,
LMAN2, MSH5-SAPCD1, AGER, DLG4, MANF, FGFR4, INPP5J, WBP2, NFRKB, TMEM9, LAMB2, ADM5, ABCG4, AGPAT1, CDPF1, SAXO4, ACSF2, MT-ND3, TESK1, SDF2L1, HOXB6, TSPAN12, ABHD6, DNASE2, ZNF76,
KRTAP5-1, CCNO, GALNS, PLXNB2, G6PC3, TNFSF9, PCYOX1L, CBS, HYOU1, MPV17L2, CNNM3, ARRB2, UNK, GSTT2B, GPIHBP1, TBC1D3, MIR1199, RP11-460N20.7, PLOD3, KIF18B, BCRP6, DCLK2, MRPL55, CSAG4, EVI5L,
CLPTM1, MAGEA12, RP11-520B13.8, KCNN4, RNF44, METTL26, PDIA6, TRIP10, ABCA2, P2RX5, TMEM187, PEX5, CTD-2583A14.11, RP11-381E24.1, AC007386.3, CDK5RAP3, DHRS13, ZGLP1, BPIFB4, ABCA4, PEMT, MT-CO2, HSD17B1P1, SLC61A1, AGAP3,
SGCA, GORASP1, CUTA, RCN3, DHRS11, SIRT3, NAA80, ACADVL, RP5-1052I5.2, BPIFA2, TRIM65, JAGN1, ATG9A, RP11-638I8.1, NDUFS2, FAM193B, ZNF384, SEMA3F, CALR, WHRN, CRTC2, STARD3, PDIA4, HSF4, MT-ND4L

Transcription factor: HOXD9 (homeobox D9)
